Set: carbon-sulfur lyase activity
Species: Homo sapiens
Database: Harmonizome dataset GO Molecular Function Annotations 2015
Description: Catalysis of the elimination of hydrogen sulfide or substituted H2S. (Gene Ontology, GO_0016846)
Link: http://amigo.geneontology.org/amigo/term/GO:0016846
Set type: molecular function

Genes (11):
- ACCS (1-aminocyclopropane-1-carboxylate synthase homolog (inactive))
- ALOX5AP (arachidonate 5-lipoxygenase activating protein)
- CENPV (centromere protein V)
- CTH (cystathionine gamma-lyase)
- GLO1 (glyoxalase I)
- HCCS (holocytochrome c synthase)
- KYAT1 (kynurenine aminotransferase 1)
- KYAT3 (kynurenine aminotransferase 3)
- LTC4S (leukotriene C4 synthase)
- MGST2 (microsomal glutathione S-transferase 2)
- SCLY (selenocysteine lyase)
